Organism: Escherichia coli K-12
Source: Gene Ontology annotations
Aspect: molecular function
Evidence codes: IBA biological aspect of ancestor; IDA direct assay; IEA electronic annotation; TAS traceable author statement

Genes annotated directly (1):
- pldA (outer membrane phospholipase A): enables, TAS PMID:11371166; IDA PMID:2653433; IEA; IBA

GO term: A2-type glycerophospholipase activity
A glycerophospholipase activity that cleaves the fatty acid attached to the sn-2 position of the glycerol group of a glycerophospholipid. Substrates include phosphatidylcholine, phosphatidylethanolamine, choline plasmalogen and phosphatides.
Identifier: GO:0004623
Synonyms: phospholipase A2 activity
Parent terms: is a glycerophospholipase activity; is a carboxylic ester hydrolase activity
